Organism: Homo sapiens
Source: Harmonizome dataset COMPARTMENTS Text-mining Protein Localization Evidence Scores
Set type: cellular component
Association: protein-cellular component associations from automated text-mining of biomedical literature
Measurement: association by text-mining

Genes (19):
TDO2, CEACAM6, ACP3, KRT18, PIP, FOXA2, AQP5, TBK1, MFGE8, SERPINE2, FBN1, G6PC1, TTR, ALB, KRT8, TAT, IL1A, AFP, CCK

Gene list: intercellular canaliculus
An extremely narrow tubular channel located between adjacent cells. An instance of this is the secretory canaliculi occurring between adjacent parietal cells in the gastric mucosa of vertebrates. (Gene Ontology, GO_0046581)
